# GO0031258 lamellipodium membrane

Organism: Homo sapiens
Source: miEAA, miRWalk GO mature

microRNAs (28):
hsa-miR-324-5p hsa-miR-877-3p hsa-miR-132-3p hsa-miR-138-5p hsa-miR-30a-5p hsa-miR-26b-5p hsa-miR-610 hsa-miR-142-3p hsa-miR-9-5p hsa-miR-21-5p hsa-miR-32-5p hsa-miR-18b-5p hsa-miR-155-5p hsa-miR-16-5p hsa-miR-484 hsa-miR-1-3p hsa-miR-148b-3p hsa-miR-940 hsa-miR-330-5p hsa-miR-331-3p hsa-miR-193b-3p hsa-miR-3615 hsa-miR-25-3p hsa-miR-34a-5p hsa-miR-1301-3p
hsa-miR-363-3p hsa-miR-124-3p hsa-let-7b-5p
